Compound: GEPOTIDACIN
Species: Homo sapiens
Database: Probes & Drugs

Targets (4):
- GYRA: biochemical pActivity 6.77
- GYRB: biochemical pActivity 6.77
- PARC: biochemical pActivity 5.55
- PARE: biochemical pActivity 5.55
